MORC2 (Homo sapiens): relations recorded in curated interaction databases

MORC2 interacts with APEX1 (BioGRID) [PMID 34079125]; ATF2 (BIND) [PMID 15546613]; ATRX (BioGRID) [PMID 34780483]; B2M (IntAct/BioGRID) [PMID 30021884]; BRD4 (BioGRID) [PMID 32416067]; BTF3 (BioGRID) [PMID 33644029]; CBX3 (BioGRID) [PMID 34079125]; CENPA (BioGRID) [PMID 34079125]; CIC (BioGRID) [PMID 29844126]; COIL (BioGRID) [PMID 34079125]; CUL2 (IntAct/BioGRID) [PMID 21145461]; DDRGK1 (BioGRID) [PMID 32807901]; DDX23 (BioGRID) [PMID 34079125]; DENND4A (BIND) [PMID 14980218]; DHX8 (IntAct/BioGRID) [PMID 26186194, 28514442, 33961781, 34079125]; DISC1 (IntAct) [PMID 31413325]; E2F1 (BIND) [PMID 11799066, 11799067]; E2F4 (BIND) [PMID 11799066, 11799067, 15525513, 15782160]; ESR1 (BIND/IntAct/BioGRID) [PMID 16009131, 31527615]; ESR2 (BioGRID) [PMID 29509190]; FOXA1 (BIND) [PMID 16009131]; H2AX (BioGRID) [PMID 31616951]; H2BC10 (IntAct/BioGRID) [PMID 25281560, 34079125]; H2BC4 (IntAct/BioGRID) [PMID 25281560, 34079125]; H2BC6 (IntAct/BioGRID) [PMID 25281560, 34079125].
MORC2 interacts with H2BC7 (IntAct/BioGRID) [PMID 25281560, 34079125]; H2BC8 (IntAct/BioGRID) [PMID 25281560, 34079125]; H3-3A (BioGRID) [PMID 36089195]; H3-3B (BioGRID) [PMID 36089195]; H3-4 (BIND) [PMID 15680324]; H3C1 (IntAct/BioGRID) [PMID 29568061, 32112098, 36089195]; H3C10 (IntAct/BioGRID) [PMID 29568061, 32112098, 36089195]; H3C11 (IntAct/BioGRID) [PMID 29568061, 32112098, 36089195]; H3C12 (IntAct/BioGRID) [PMID 29568061, 32112098, 36089195]; H3C2 (IntAct/BioGRID) [PMID 29568061, 32112098, 36089195]; H3C3 (IntAct/BioGRID) [PMID 29568061, 32112098, 36089195]; H3C4 (IntAct/BioGRID) [PMID 29568061, 32112098, 36089195]; H3C6 (IntAct/BioGRID) [PMID 29568061, 32112098, 36089195]; H3C7 (IntAct/BioGRID) [PMID 29568061, 32112098, 36089195]; H3C8 (IntAct/BioGRID) [PMID 29568061, 32112098, 36089195]; HABP4 (BioGRID) [PMID 28695742]; HDAC4 (BioGRID) [PMID 20110259]; HDLBP (BioGRID) [PMID 36244648]; HEATR6 (BIND) [PMID 16009131]; HECW2 (BioGRID) [PMID 24163370]; HNF4A (IntAct/BioGRID) [PMID 35140242]; HNRNPD (IntAct/BioGRID) [PMID 26496610]; JUN (BIND) [PMID 15546613]; KIF20A (BioGRID) [PMID 31586073]; MAP2K5 (BioGRID) [PMID 35831314].
MORC2 interacts with MAX (IntAct/BioGRID) [PMID 25609649]; MORC1 (IntAct/BioGRID) [PMID 26186194, 28514442, 33961781]; NAT10 (BioGRID) [PMID 31616951, 32112098]; NCOA3 (BioGRID) [PMID 16051665]; NFIX (IntAct/BioGRID) [PMID 35140242]; NIFK (BioGRID) [PMID 34079125]; NLRP7 (BioGRID) [PMID 33838681]; NTRK1 (BioGRID) [PMID 25921289]; NUP43 (BioGRID) [PMID 37689310]; NUP50 (BioGRID) [PMID 34079125]; NXF1 (BioGRID) [PMID 29395067]; OLA1 (BioGRID) [PMID 35831314]; P4HA2 (IntAct/BioGRID) [PMID 30021884]; PARP1 (IntAct/BioGRID) [PMID 30021884, 31616951, 34079125]; PAX6 (IntAct/BioGRID) [PMID 35140242]; POLR1G (BioGRID) [PMID 34079125]; POLR2A (BIND) [PMID 15899964, 16009131]; PRKN (BioGRID) [PMID 35509820]; RAF1 (BioGRID) [PMID 36244648]; RBBP5 (BioGRID) [PMID 37689310]; RBL2 (BIND) [PMID 15525513]; RELA (BIND) [PMID 14527995]; RIGI (BioGRID) [PMID 32513696]; RRBP1 (BioGRID) [PMID 26344197]; SERBP1 (BioGRID) [PMID 28695742].
MORC2 interacts with SGTB (IntAct/BioGRID) [PMID 26496610]; SH2D4A (BioGRID) [PMID 33961781]; SIRT2 (BioGRID) [PMID 32112098]; SLX4 (BioGRID) [PMID 37071664]; SORT1 (IntAct/BioGRID) [PMID 26496610]; SP1 (BIND) [PMID 14980218]; STAU1 (BioGRID) [PMID 36232890]; TAF1 (BIND) [PMID 15899964]; TEAD1 (IntAct/BioGRID) [PMID 35140242]; TIPARP (BioGRID) [PMID 35439318]; TP53 (BIND) [PMID 14980218]; TRIM28 (BioGRID) [PMID 29955894]; TRIM67 (BioGRID) [PMID 36215168]; VIRMA (BioGRID) [PMID 29507755]; YY1 (IntAct/BioGRID) [PMID 35140242]; ZNF330 (BioGRID) [PMID 34079125]; ZRANB1 (BioGRID) [PMID 35944360].